PD119634
Homo sapiens, Probes & Drugs

Targets (4):
- CTSC (cathepsin C): inhibitor; covalent; biochemical pActivity 8.7
- CTSK (cathepsin K): biochemical pActivity 7.4
- CTSL (cathepsin L): biochemical pActivity 6.3
- CTSS (cathepsin S): biochemical pActivity 6.0
